microRNA set: Hepatocellular carcinoma
Species: Mus musculus
Database: miEAA, KEGG mature

microRNAs (288):
mmu-miR-669k-3p mmu-miR-144-3p mmu-miR-346-5p mmu-miR-377-3p mmu-miR-7a-1-3p mmu-miR-129-2-3p mmu-miR-680 mmu-miR-463-3p mmu-miR-434-3p mmu-miR-181c-5p mmu-miR-128-3p mmu-miR-741-3p mmu-miR-30a-5p mmu-miR-203-5p mmu-miR-140-5p mmu-miR-24-3p mmu-miR-669o-3p mmu-miR-466k mmu-miR-298-5p mmu-miR-136-5p mmu-miR-717 mmu-miR-27a-3p mmu-miR-181b-5p mmu-miR-673-5p mmu-miR-217-5p
mmu-miR-466d-3p mmu-miR-876-5p mmu-miR-466d-5p mmu-miR-301b-3p mmu-miR-1187 mmu-miR-18a-5p mmu-miR-1958 mmu-miR-2136 mmu-miR-7a-2-3p mmu-miR-3088-3p mmu-miR-126a-5p mmu-miR-6951-3p mmu-miR-19a-3p mmu-let-7e-5p mmu-miR-669b-5p mmu-miR-205-5p mmu-miR-1941-3p mmu-let-7c-5p mmu-miR-615-5p mmu-miR-466f-5p mmu-miR-31-5p mmu-miR-449a-5p mmu-miR-296-3p mmu-miR-152-3p mmu-miR-871-5p
mmu-miR-883a-5p mmu-miR-23b-5p mmu-miR-1192 mmu-miR-544-5p mmu-miR-302a-3p mmu-miR-466m-3p mmu-miR-669h-3p mmu-miR-568 mmu-miR-344f-3p mmu-miR-494-3p mmu-miR-34b-5p mmu-miR-3072-3p mmu-miR-107-3p mmu-miR-696 mmu-miR-203-3p mmu-miR-295-3p mmu-miR-1198-5p mmu-miR-669m-3p mmu-miR-93-5p mmu-miR-466q mmu-miR-134-5p mmu-miR-27b-3p mmu-miR-425-5p mmu-miR-374b-5p mmu-miR-323-3p
mmu-miR-142a-3p mmu-miR-183-5p mmu-miR-182-5p mmu-miR-692 mmu-miR-208a-3p mmu-miR-669a-3p mmu-miR-7116-3p mmu-miR-148a-3p mmu-miR-196b-5p mmu-miR-743a-3p mmu-miR-335-3p mmu-miR-3113-5p mmu-miR-669i mmu-miR-3078-5p mmu-miR-882 mmu-miR-466a-5p mmu-miR-511-3p mmu-miR-3059-5p mmu-miR-539-5p mmu-miR-539-3p mmu-miR-2183 mmu-miR-29c-3p mmu-miR-471-3p mmu-miR-466f-3p mmu-miR-466e-3p
mmu-miR-3965 mmu-miR-378a-3p mmu-miR-491-5p mmu-miR-10b-5p mmu-miR-297a-5p mmu-miR-29b-1-5p mmu-miR-199a-3p mmu-miR-669e-5p mmu-miR-30e-5p mmu-miR-19b-3p mmu-miR-3971 mmu-miR-804 mmu-miR-467f mmu-miR-448-3p mmu-miR-188-5p mmu-miR-184-3p mmu-miR-466n-5p mmu-miR-466l-3p mmu-miR-1199-5p mmu-miR-703 mmu-miR-149-5p mmu-let-7d-5p mmu-miR-466e-5p mmu-miR-669a-3-3p mmu-miR-466p-3p
mmu-miR-466o-3p mmu-miR-466l-5p mmu-miR-98-5p mmu-miR-291b-3p mmu-miR-1b-5p mmu-miR-320-3p mmu-miR-223-3p mmu-miR-146b-5p mmu-miR-122-5p mmu-miR-138-5p mmu-miR-196a-5p mmu-miR-140-3p mmu-miR-344d-3p mmu-miR-675-3p mmu-miR-26b-5p mmu-miR-143-5p mmu-miR-23a-3p mmu-miR-451a mmu-miR-294-3p mmu-miR-335-5p mmu-miR-224-5p mmu-miR-344-3p mmu-miR-297b-3p mmu-let-7a-5p mmu-miR-376c-3p
mmu-miR-669f-3p mmu-miR-26a-5p mmu-miR-883a-3p mmu-miR-17-5p mmu-miR-20a-5p mmu-let-7i-5p mmu-miR-210-3p mmu-miR-499-5p mmu-miR-7a-5p mmu-miR-743b-3p mmu-miR-466b-3p mmu-miR-1897-5p mmu-miR-486a-5p mmu-miR-208a-5p mmu-let-7g-5p mmu-miR-29b-2-5p mmu-miR-466n-3p mmu-miR-16-5p mmu-miR-687 mmu-miR-497b mmu-miR-467g mmu-miR-145a-5p mmu-miR-466i-3p mmu-miR-466a-3p mmu-miR-1927
mmu-miR-99b-5p mmu-miR-324-3p mmu-miR-142a-5p mmu-miR-467a-5p mmu-miR-3082-5p mmu-miR-709 mmu-miR-103-3p mmu-miR-543-3p mmu-miR-3473c mmu-miR-362-5p mmu-miR-199a-5p mmu-miR-3473a mmu-miR-690 mmu-miR-495-3p mmu-miR-133a-3p mmu-miR-466p-5p mmu-miR-7650-3p mmu-miR-216a-5p mmu-miR-1898 mmu-miR-3089-5p mmu-miR-466m-5p mmu-miR-340-5p mmu-miR-34a-5p mmu-let-7b-5p mmu-miR-130b-3p
mmu-miR-7b-5p mmu-miR-301a-3p mmu-miR-155-5p mmu-miR-878-5p mmu-let-7f-5p mmu-miR-5116 mmu-miR-1896 mmu-miR-129-5p mmu-miR-546 mmu-miR-466c-3p mmu-miR-302d-3p mmu-miR-410-3p mmu-miR-365-3p mmu-miR-370-3p mmu-miR-181a-5p mmu-miR-143-3p mmu-miR-124-3p mmu-miR-466i-5p mmu-miR-433-3p mmu-miR-351-5p mmu-miR-181d-5p mmu-miR-669c-3p mmu-miR-466j mmu-miR-342-5p mmu-miR-3064-5p
mmu-miR-23a-5p mmu-miR-33-5p mmu-miR-125b-5p mmu-miR-362-3p mmu-miR-873a-5p mmu-miR-188-3p mmu-miR-291a-3p mmu-miR-345-3p mmu-miR-5101 mmu-miR-590-5p mmu-miR-1195 mmu-miR-154-5p mmu-miR-466h-5p mmu-miR-195a-5p mmu-miR-654-3p mmu-miR-18b-5p mmu-miR-30c-5p mmu-miR-3086-3p mmu-miR-669j mmu-miR-3065-5p mmu-miR-3085-3p mmu-miR-15a-5p mmu-miR-1961 mmu-miR-547-3p mmu-miR-23b-3p
mmu-miR-486b-5p mmu-miR-126a-3p mmu-miR-101a-3p mmu-miR-666-3p mmu-miR-29b-3p mmu-miR-146a-5p mmu-miR-1a-3p mmu-miR-194-5p mmu-miR-883b-3p mmu-miR-5125 mmu-miR-150-5p mmu-miR-706 mmu-miR-742-3p mmu-miR-206-3p mmu-miR-3966 mmu-miR-202-3p mmu-miR-96-5p mmu-miR-141-3p mmu-miR-3095-5p mmu-miR-214-3p mmu-miR-200a-3p mmu-miR-369-3p mmu-miR-412-3p mmu-miR-9-5p mmu-miR-1983
mmu-miR-342-3p mmu-miR-21a-5p mmu-miR-185-5p mmu-miR-669m-5p mmu-miR-758-3p mmu-miR-129-1-3p mmu-miR-139-5p mmu-miR-541-5p mmu-miR-488-3p mmu-miR-329-3p mmu-miR-381-3p mmu-miR-344e-3p mmu-miR-208b-3p
